Transcription factor: Gcgr (glucagon receptor)
Species: Mus musculus
Database: TFLink, small- and large-scale evidence

Targets (2):
Crh, G6pc1
